# Phf17 (jade family PHD finger 1)

Organism: Mus musculus
Source: RegNetwork

Targets (6):
Pou5f1, Pax8, Crebbp, Hoxa9, Hoxc12, Tcf3
